GO term: simple leaf morphogenesis
Species: Arabidopsis thaliana
Database: Gene Ontology annotations
Description: The leaf morphogenesis process which results in the shaping of a simple leaf. A simple leaf is a leaf in which the lamina is undivided.
Identifier: GO:0060776
Parent terms: is a leaf morphogenesis
Aspect: biological process
Evidence codes: IMP mutant phenotype

Genes annotated directly (5):
- AT1G53190 (RING/U-box superfamily protein): acts upstream of or within, IMP PMID:28100709
- AT3G15070 (RING/U-box superfamily protein): acts upstream of or within, IMP PMID:28100709
- LCR (Galactose oxidase/kelch repeat superfamily protein): acts upstream of or within, IMP PMID:22619471
- TRO (TRAUCO): acts upstream of or within, IMP PMID:21423667
- LBD37 (LOB domain-containing protein 37): acts upstream of or within, IMP PMID:20085895
